# oligopeptide transmembrane transport

Organism: Dictyostelium discoideum
Source: Gene Ontology annotations
Aspect: biological process
Evidence codes: IEA electronic annotation; IMP mutant phenotype

The process in which an oligopeptide is transported across a membrane. Oligopeptides are molecules that contain a small number (2 to 20) of amino-acid residues connected by peptide linkages.

Genes annotated directly (2):
- DDB_G0291554 (hypothetical protein): involved in, IEA
- DDB_G0272550 (hypothetical protein): acts upstream of or within, IMP PMID:35267018

Further genes annotated to more specific terms (3):
- DDB_G0272468 (hypothetical protein)
- DDB_G0267874 (hypothetical protein)
- abcB4 (ABC transporter B family protein)

Identifier: GO:0035672
Synonyms: oligopeptide membrane transport
Parent terms: is a oligopeptide transport; is a transmembrane transport
Child terms with annotated genes: dipeptide transmembrane transport (3); oligopeptide export from mitochondrion (1); oligopeptide import across plasma membrane (3)
